# methylthioribulose 1-phosphate dehydratase activity

Organism: Xenopus laevis
Source: Gene Ontology annotations
Aspect: molecular function
Evidence codes: IEA electronic annotation; ISS sequence or structural similarity

Catalysis of the reaction: S-methyl-5-thio-D-ribulose 1-phosphate = 5-(methylthio)-2,3-dioxopentyl phosphate + H2O.

Genes annotated directly (2):
- apip.L (APAF1 interacting protein L homeolog): enables, IEA
- apip.S (APAF1 interacting protein S homeolog): enables, IEA; ISS

Identifier: GO:0046570
Synonyms: 5-methylthioribulose-1-phosphate 4-dehydratase activity; methylthioribulose-1-phosphate dehydratase activity; S-methyl-5-thio-D-ribulose-1-phosphate hydro-lyase activity; S-methyl-5-thio-D-ribulose-1-phosphate hydro-lyase[5-(methylthio)-2,3-dioxopentyl-phosphate-forming]
Parent terms: is a hydro-lyase activity
